# hyperphosphatasia with impaired intellectual development syndrome 2

Organism: Mus musculus
Source: Alliance of Genome Resources disease annotations
Evidence codes: IEA electronic annotation

A hyperphosphatasia with impaired intellectual development syndrome that has material basis in compound heterozygous mutation in the PIGO gene on chromosome 9p13.

Associated genes (1):
- Pigo (phosphatidylinositol glycan anchor biosynthesis, class O): implicated via orthology, IEA based on PIGO (Hsa)

Identifier: DOID:0070434
Synonyms: GLYCOSYLPHOSPHATIDYLINOSITOL BIOSYNTHESIS DEFECT 6; GPIBD6; HPMRS2; HYPERPHOSPHATASIA WITH INTELLECTUAL DISABILITY SYNDROME 2; Hyperphosphatasia with Mental Retardation Syndrome 2; PIGO-RELATED CONDITION
Parent terms: is a hyperphosphatasia with impaired intellectual development syndrome
